# endoplasmic reticulum-trans-Golgi network membrane contact site

Organism: Canis lupus familiaris
Source: Gene Ontology annotations
Aspect: cellular component
Evidence codes: IEA electronic annotation

An organelle membrane contact site between the endoplasmic reticulum (ER) membrane and the trans-Golgi network (TGN) membrane.

Genes annotated directly (3):
- OSBPL10 (oxysterol binding protein like 10): is active in, IEA | located in, IEA
- OSBPL11 (oxysterol binding protein like 11): located in, IEA
- OSBPL9 (oxysterol binding protein like 9): is active in, IEA | located in, IEA

Identifier: GO:0160258
Parent terms: is a organelle membrane contact site
